Organism: Mus musculus
Source: RegNetwork

Targets (154):
Abhd15, Abpb, Acin1, Adgrb1, Adm, AI464131, AI837181, Akt1s1, Art1, Asb8, Ash2l, Bin1, Brd4, Calcoco1, Casc3, Cbx1, Ccdc158, Ccdc28a, Ccdc60, Cd2ap, Cib1, Cimap1c, Cmss1, Cnih2, Commd9,
Csf2, Csk, Csnk1g3, Cwf19l1, Cxxc5, D730002M21Rik, Dpy19l3, E2f7, Eef1a2, Egfl8, Eif4a2, Erg28, Erp27, Esrp2, Esyt1, Etv3, Fam114a2, Fam234b, Fbxo2, Fgf14, Gabbr2, Glis1, Gm5134, Gpbp1, H13,
Hand1, Hexim1, Ikzf4, Impdh1, Inpp5j, Insl6, Itga10, Itpr3, Jcad, Kcnip1, Kcnq4, Khnyn, Kif21b, Kif9, Lag3, Lamc2, Ldb1, Lef1, Lonrf1, Lrrc8d, Lypla2, Lyrm4, Med14, Msl1, Muc19,
Muc20, Mx1, Myo18a, Myo9b, Nckap5l, Ncoa2, Ndor1, Nebl, Nherf1, Nos1ap, Ntpcr, Numbl, Oas1h, Odc1, Osbp2, Otub1, Pak6, Pcsk2, Pdap1, Pde4b, Pef1, Pheta2, Pigb, Pigr, Plag1,
Ppp1r11, Ppp2cb, Ppp2r5d, Prelid3b, Prpf40b, Rab11b, Rassf1, Relt, Rffl, Rfx5, Riiad1, Rimbp2, Rnf220, Rrm1, Sbf1, Sbno1, Scrt1, Senp2, Septin8, Sh3bp1, Shroom1, Ski, Slc39a14, Slc44a1, Smpd3,
Sncb, Snx3, Snx30, Sox3, Srek1ip1, Ssh3, Stmn4, Stmnd1, Sucla2, Tac2, Taf15, Tagln2, Tbc1d4, Tesk2, Tln1, Tmem132e, Tmem98, Tmprss6, Tob2, Trpc7, Ttc17, Unc5a, Upf1, Usf1, Usf2,
Vsig8, Zdhhc18, Zeb2, Zfp385a

Regulator: mmu-miR-666-5p
